# Notch signaling pathway involved in arterial endothelial cell fate commitment

Organism: Mus musculus
Source: Gene Ontology annotations
Aspect: biological process
Evidence codes: IMP mutant phenotype

The series of molecular signals initiated by binding of an extracellular ligand to a Notch receptor on the surface of the target cell and contributing to the commitment of a cell to an arterial endothelial cell fate.

Genes annotated directly (1):
- Dll1 (delta like canonical Notch ligand 1): involved in, IMP PMID:19144989

Identifier: GO:0060853
Synonyms: Notch signalling pathway involved in arterial endothelial cell fate commitment
Parent terms: is a Notch signaling pathway; part of arterial endothelial cell fate commitment
